Gene list: UMRC6
Species: Homo sapiens
Database: Harmonizome dataset CCLE Cell Line Gene Expression Profiles
Description: cell line derived from kidney (Cancer Cell Line Encyclopedia)
Set type: cell line
Association: gene-cell line associations by differential expression of gene across cell lines
Measurement: gene expression by microarray

High expression (779):
ZFHX4 KCNQ1OT1 KATNBL1 KCP SARDH SLC47A2 SLC23A1 LINC00029 CIMAP1A TSPAN16 SRRM3 SMTNL2 SQSTM1 SLC26A1 RIDA RAB2A EFNA5 SFXN5 TMEM250 MGC34800 PALS2 MAP3K21 PRKACG ASB17 DBH-AS1
SLC17A1 ADORA1 GAL3ST2 SMO CAMKK1 FBXL19-AS1 C5orf24 LOC100506813 DNAAF8 FGF6 PPY2P NHLRC4 POR CCDC60 WDR93 DAO SLC5A8 TSSK3 KHDC3L SCTR GPR135 MAP1LC3C SLC6A13 FTCD LOC255654
MFSD6L ACTR3C ACE2 LINC00092 ZNF114 CSPP1 TERF1 PLK5 ZC3HC1 LOC100506571 FOXP3 EHHADH KIF12 OR1F1 TNIP2 PHLDB1 BICC1 APC2 GIPR AQP6 RAB40B HOGA1 TSSK6 LOC100506286 LOC284798
OR5L2 CACNG1 CYP2C8 ZNF646 LOC100652999 EIF4ENIF1 GFRA4 MTCP1 LOC729173 NDOR1 AAK1 MYRF-AS1 FAM168B EVC CEMP1 GCKR SLC30A3 LINC00410 DZIP1L ZRANB2-AS1 GNAT1 ASMTL-AS1 TGM7 SEMA6C SHMT1
RIPOR3 OBSCN IMPA2 AKR1B10 OR52D1 ITGB3 KCNJ16 LPIN3 TBC1D12 UBE2U SCUBE1 LOC389332 FCAMR C20orf173 USP13 GNRH2 CDRT15L2 C14orf180 KLK14 CRYBB2 NMRK2 MPPED1 NCS1 ECI1 TIGD5
HGD ARRDC1-AS1 STX1B VRTN DGCR5 PRODH2 C10orf62 KCNIP3 ZBED1 MIDN NT5C PARP10 SENP3 C20orf141 LINC00851 UXS1 HTR1A SCGB2B2 EPDR1 WWTR1 GAS2L2 HIGD1B SSTR3 SPEG ABHD16B
CCDC93 CDH16 CRYBB3 DNAJB8 YWHAH-AS1 GJC2 HOXA3 PRLH CCNP GALNT9 GSC2 SLC22A12 VWA3A RNF151 CHRNG IL38 GDF2 SPACA4 CST9 LRRC75B NLGN2 AHCYL1 AMBP NEU2 WDFY3
SERPINF2 SLC38A6 LOC100506470 EPCIP HOXB1 LINC00466 FLJ40288 BAHCC1 CRYZ POLR1A FCN3 TAF12 FAS-AS1 PLXND1 BHMT TPSD1 ZBED10P FARP1 LOC100506302 PRM2 EPB41L4A SLC22A11 HBM WDFY3-AS2 TMEM35B
HAPLN2 TPSG1 MLN SLC5A10 DNM1 TEX44 KCNK16 LOC100422737 SFTPC HDAC10 C22orf42 CDX4 SFPQ AQP7 VWA7 LRP2 CACNG3 ACIN1 PWWP2B MAFG GIGYF1 PAGE5 LOC100130111 SSPOP KRT73
LOC100505835 UGT2A3 GALR3 HK3 ALDH1A1 ABTB2 IGFN1 PAX2 HTR4 RAPGEF3 EXOC3L1 MIOX FAM99B ADAM11 PKN3 STPG4 METTL21A SGSM2 HIPK2 PARD3 BHMT2 DSCR10 ATAD3C PRR5 ACMSD
CD40LG NPLOC4 NKPD1 APPBP2 SIGLEC8 SLC17A3 MPC2 PCSK5 ASPDH UGDH CALCR POLN KIF2B ACSM5 TBC1D13 MYOG AIF1L NPHS1 IGFALS NOXA1 LOC100133461 WFIKKN1 EFNA2 NFU1 FTSJ3
PLEKHA5 AMIGO3 VPS9D1 TM4SF18 LGI2 CNBD1 CFAP157 STK11 GJD4 CPNE7 TGS1 LOC285095 OGDHL ITIH1 TNRC6A RBMXL2 ELFN1 LIPC TSC1 DCDC2B BCL6B CLCNKB LOC100130987 TMEM151A IRGC
ZNF710 PNMA8B MMD2 SLC22A6 PLEKHN1 C3orf22 CDKL1 EFHB POM121L12 LOC283335 NYX KLHDC7A PANX2 SLC6A17 AQP2 GPR162 LOC100506175 SLC25A10 LOC100134368 PHF24 PTGER1 MYH13 GJD3 PITX3 INTS1
CYP2A7 FBXO24 CAMK2A MORN1 ARMC5 CHRNA4 OPN1SW AANAT SLC3A1 SMTNL1 CCNYL1 TRAV9-2 LAMA3 MYOM3 DUOXA2 EID3 CHAT SAMD11 GTF2E1 PAX5 FNDC8 GABRQ YJEFN3 LOC100506498 KIR2DL1
HIP1R GAMT BRD4 ADAMTS13 TMEM239 SPR KLHL40 ACTRT2 ADARB2-AS1 LINC00028 CBARP FBXL16 ARHGAP6 NCR2 DES LINC00304 TRIM32 KRTAP11-1 GRM4 ZNF746 HMGA1P4 BAZ1B ASIC4 APOA4 PROZ
CRCP CLCN1 EVX1 COL20A1 PERM1 WWC2-AS2 RETREG2 PCDHGA9 SCRT1 ANXA4 RPL13A ASB10 LINC00445 TNK2 SRMS KL FGFR1 HIPK4 SPRN CCDC42 STAU2 TINAG BMP10 SLC6A12 LOC100507391
WFIKKN2 SLC48A1 LOC100506675 TGIF1 SLC5A2 TARBP2 IGHV3-9 OR7C2 CCDC13 KANSL1 KNCN EDDM3B CTRB2 IQSEC2 HAP1 IL17F RHPN1 SLC2A11 TRPV4 C1orf35 SLC7A7 PHF8 NR5A1 GPSM1 APOA5
ZNF444 AKR1D1 HTR2B UFSP1 HES7 COL27A1 TRDV3 RAX MAML1 ZNF608 USHBP1 SLC17A8 CA2 HBQ1 TAMALIN CLDN2 ADAMTSL5 PTCH2 LRRC37A3 FNIP2 MIR1-1HG CFAP74 KCNAB3 BCAN ALPI
FERD3L MYBPC3 DEFB1 CAV3 RTN4RL1 TTTY14 ARVCF GCLM PGRMC1 ANKS3 HRH2 KIFC3 FRAS1 KCNH3 POM121L2 ASPG PROP1 CLEC10A LINC00421 DPY19L4 HPN AMZ1 BABAM2 CARTPT TBKBP1
SHISA7 KLKB1 CDH15 CHIA DOC2A SLC22A8 NHERF4 ZP1 REC114 LOC286059 UBE2DNL OR5J2 LRRC43 PDCD1 ENDOV LASP1 SRC ZCCHC13 SPP1 RGS5 TAS2R7 ACP4 NACC1 GLUD1 RNF216
LOC339807 GIT1 OR1G1 MRRF SMG5 PTH2 CPNE6 TMEM9 PKP4 CCDC70 ESPNL LOC171391 PRDM9 OR1Q1 ALX4 PTCRA LRATD1 SNX29 ZNF189 LCNL1 DPYS TMEM105 LHB AGTR2 PGLYRP2
OR51B6 SIGLEC9 IL34 ATXN3L PPP1R12C KIF25 OPN4 CCDC9 GRIN1 SHANK1 PLCB4 NACC2 PCDHGC4 SHBG C3P1 CNIH2 CSH2 SHH PKD2L1 OBP2A ANKRD2 TAS1R1 PTH1R GGN BRCC3
CHADL ZBTB20 C22orf31 SULT1C2 SSC5D IHO1 PRX LOC100506047 DDX3Y KRT84 GRB14 C16orf78 TPSAB1 TSPAN10 TRIM56 TSKS NTN3 PUM1 EPO FAM186A TIFAB MACROD2 FIGN C2CD4B LIMS1
ACVR1B PHPT1 CYP4V2 SHTN1 MYL10 GABARAPL3 CYP11B1 OR6B1 CFAP410 LAPTM4B MAPK15 PPP1R26 COL11A2 FAM151A DCST2 CYB561D1 FOXN1 NUDT9 RHBDD3 SLC22A31 WNT8A SLC37A4 TMCO2 SUPT5H TIMD4
OR2C1 PPP1R9A HLA-DQB2 FAM13B KRT35 XIRP1 CLCA1 SFRP4 SRGAP1 MLLT3 C20orf181 MCHR1 LIM2 LOC100505570 OXER1 MC2R ZNF843 NEUROG1 DSCAML1 NBPF3 LINC00685 PLEKHA8P1 CLDN19 FGFR4 SH3GL1P2
HCG9 PTPRD KNDC1 LIMK1 RNF115 SPACDR SNX17 STAB1 NPEPPS IL25 P2RX3 ISM1 IL13 PRDM12 KCNK7 HELZ DIO3 LOC340107 IGLV4-3 AKR1B1 PHB1 EXOC3L2 GP9 GRID2 NRCAM
CRHR1 SUN5 TACR2 BARHL1 PNPLA5 CCDC78 RARRES2 C2CD4C TBC1D26 NODAL CACNA1I ADGRA1 AVP ALLC CHRND LOC729164 DNLZ CIROZ ZNF524 CCDC27 PCDHA5 LRP8 MED22 QPRT PIK3R2
ADRA1B SIK3 RHOT2 LRRC45 SIRPA NXPH3 FSCN2 P2RX2 GAL3ST1 F2 DEFB124 PPM1B CIMAP1D RUSC2 TMED8 GDPD3 FOXD2 ZP4 EPX OBP2B SLC6A11 ITGAX GPT STAB2 CELF3
SPSB2 TBL1X MUM1 DKKL1 LOC100507487 PDZD7 RRAD TMEM184A MMP26 GPR4 FBXL13 JAKMIP3 PLD2 RNF213 GAS8-AS1 NFAM1 LPO KCNQ1DN CD300LG SPTLC3 PDE6G ART1 PPP1R37 MRPL43 GLTPD2
GRK1 CIMIP1 SLC25A47 UNKL CNTN2 MGAT5 HIP1 REST ZSCAN1 EBF4 RGS9BP CCL13 OSGIN2 FRMD7 GPBAR1 SLC2A2 CX3CL1 LOC100506446 OR1I1 SCN2B SPATC1 HSPB9 MSR1 FAM193A PLEKHG5
ANKRD29 RBP5 TNXB SMYD1 CRYGC ZNF503 PAPLN ARHGAP29 ADAD2 DNAH9 UBQLNL GALR1 TTLL9 LINC00523 TRIP6 MADCAM1 SLC35E2A IL1RAPL2 FLJ32154 CHST13 PPP2CA MUC6 TFAM C1QA CCT8L2
LOC145694 P3H2 GPATCH3 FUT2BP

Low expression (379):
CSAD, NEK4, ALKBH2, C17orf100, LINC00488, SECISBP2, MYDGF, ZNF561, RAD23A, LINC00294, HINT3, DOP1A, PDE4DIP, TXNDC16, TBC1D15, EXOSC10, SCYL2, HERC3, ZNF700, CFHR2, STN1, PDK3, LOC100379224, SALL2, POC1B,
ZNF416, RTTN, RETREG3, C3orf18, SDHAF1, PCGF1, TDRKH, VAMP4, FKBP2, NKAIN3, CFAP58, PEX11B, AP4B1, C9orf72, H2BC12, ZNF57, TUBGCP5, ZNF614, SNRNP35, ZNF331, CHRNA9, KDSR, IL18R1, CDC42, PRKCSH,
VPS4B, C17orf67, ZNF551, CILK1, JMY, ARL10, COMMD1, WDR70, PCSK1, ZBTB21, ZNF317, ZNF562, CGRRF1, TRIR, ELP1, WHR1, C5orf58, ZNF490, LVRN, DHPS, ZNF266, COL21A1, FBXW11, ZNF155, FRG2C,
LANCL1, TEX41, SRSF8, CFL1, RPL36, ERCC6, PSMF1, HNRNPUL2, ADAM21, SF3A2, LCMT1, C19orf53, CYB5R3, TTC39B, ZNF510, NDE1, CUL4B, USP38, ALG12, LINC01558, SLC35D4, HECA, SCPEP1, DDOST, CYP51A1,
BANF1, STK38, NEDD1, GPR19, SUGT1P3, ZNF93, ITM2A, CCDC15, TRAPPC6B, CNST, FKBP14, RITA1, GINS3, KDM4B, ZNF41, NAGA, UBE2J1, CKS2, PEX7, ZNF615, TMEM168, HOTTIP, F8, ASCC3, PSG11,
DRAP1, INPP1, PRDM2, SPTSSA, PCYOX1L, SEPSECS, STX5, TRMT1, WRAP73, DCAF15, ZNF136, BBS7, COMMD3, DHX57, P2RX6, IRAK1BP1, TIGD7, LRRC17, ZNF280A, GIPC2, SNAP29, AK3, CAPSL, PPT1, VPS33A,
ZNF426, AZI2, OR2B2, SYNE3, ZNF564, NKAP, MTM1, KAT5, DMRT1, ATM, WDR83OS, LMAN1, ALKAL2, CD226, ZNF571, TXNL4A, INTS4P1, HIRA, ZNF709, IKZF5, PRCP, PRMT9, JARID2, PCDHB15, ZNF233,
PIN1, ZNF547, ETFBKMT, KCND2, TMEM231, SUSD5, UAP1, PGM2, CCDC126, HERC1, AURKAIP1, EIF1AD, PPP4R2, ZNF440, SPAM1, ZFP90, PTPN11, DNAJC28, FAM124B, PRICKLE3, TAOK3, LRRC57, RBM4, ZNF252P, ZNF23,
GFM2, CCDC163, RFESD, SIDT1, CCDC124, SPATA7, FAM216B, SMARCB1, NPRL2, HSPBAP1, DYM, UBIAD1, TIMM21, FEM1B, CD55, ZNF44, OSBP, PPP1R12B, IER2, FIGNL1, SMIM11, HACE1, ELOA, PPCDC, DFFA,
UQCC6, TSBP1, SOS1, RHBDD1, QTMAN, GREM1, FBXO3, ZNF436, ATG4A, TERB2, RXRB, RTKN2, DAAM1, ZKSCAN4, TRAF3IP2, HIPK3, APPL2, DNAJC24, NUP155, PCDHB9, ZNF569, CDH9, SPICE1, ENDOD1, TRIP4,
FAM43A, TBC1D19, LONP2, INPP5F, TNKS2, TCP11L1, UBE2F, NDUFS4, PDE5A, STK31, SCAPER, C11orf68, ZNF778, RCAN1, LIN37, DNAJC3, MYOZ2, ZNF501, H2BC7, FBXO42, THAP3, NNT, APLF, LOC339352, CAPRIN1,
C15orf61, RAB27A, ATOSA, UBE2Q2, ST7-AS1, GCDH, KIZ, PPIP5K1, STK38L, PPIL1, KCNK17, ZFP2, UBL7, RABGGTA, PTGR3, AUH, SLC10A7, CWC15, TMEM134, CRABP1, TRIM78P, MRPS30, FAM209A, PSMG4, PLGRKT,
DCTN5, IFT70A, HHLA2, PCAT6, C2CD4A, THEM4, GALC, SPAG17, RCN2, LOC648987, HIKESHI, SDHB, SPIN1, SLC38A9, TRMT2B, LCN2, FTSJ1, ZFP30, KIFAP3, EIF2B2, ZNF470, GRK6, ZBTB3, TRAPPC1, ARNT,
ATOSB, NAPA, MAGOH, SOS2, SMAD2, TAPT1, TMEM50B, CORO2B, JAK2, ATF6, SYCP3, BAP1, CRELD1, C3orf49, TP53INP2, PEX14, PCIF1, MANEA, ANKRA2, OR7D2, TRIM23, MFSD6, RWDD1, PRSS3, ANAPC15,
FAM13C, DGKA, ANKRD13A, ZNF625, CEP120, STEAP4, CDCA7L, ZFYVE21, NADK, ARCN1, KRTAP3-3, NXT2, ZNF441, WDR41, SLCO1C1, ERI3, LRRC47, PI4K2B, ZNF184, METTL21EP, RAPGEF4, OXCT1, EVI2B, KDM1A, LZIC,
IL40, GLTP, TINF2, TCAM1P
